abnormal bulbus cordis morphology
Mus musculus, Mouse Genome Informatics, Mammalian Phenotype annotations of single-gene genotypes

any structural anomaly of a transient fetal dilation of the distal (or cranial) heart tube located where the arterial trunk joins the ventral roots of the aortic arches

Identifier: MP:0010568
Parent terms: is a abnormal heart tube morphology

Genes whose perturbation gives this phenotype (2):
- Kcnh2 (potassium voltage-gated channel, subfamily H (eag-related), member 2): Kcnh2<tm1.1Hjd>/Kcnh2<tm1.1Hjd> PMID:18948620
- Phc1 (polyhomeotic 1): Phc1<tm1Os>/Phc1<tm1Os> PMID:12122109
